Gene set: TNBC vs Normal Differential Gene Expression Analysis
Species: Homo sapiens
Database: Enrichr library Enrichr Users Contributed Lists 2020
Set type: gene lists contributed by users
Resource: https://maayanlab.cloud/Enrichr

Genes (827):
ABCB7 ABHD13 ACAA2 ACACA ACADM ACAP2 ACSF3 ACTR6 ADAM17 ADAM32 ADAMTSL3 ADORA2B AFAP1 AGPS AIF1L AIP AIPL1 AK1 AKAP3 AKAP7 AKAP8 AKR1B1 AKT2 ALG10 ALG10B
ALG11 ALG12 ALG2 AMMECR1L ANKRD28 ANKS3 ANKZF1 ANO8 AP1AR AP1S2 AP3B1 AP4E1 APEX1 APOC1 APOE AQR ARFGAP3 ARHGEF33 ARHGEF5 ARID1A ARID1B ARL1 ARMC2 ARMCX1 ARNT
ASB13 ASB6 ASS1 ASXL1 ATF1 ATF2 ATG10 ATG2A ATM ATMIN ATP6V0A4 ATXN2 AVEN AVPI1 B3GNT6 BACH1 BAG4 BBS7 BBX BCDIN3D BCKDHB BCL9L BCLAF1 BLZF1 BMP7
BRF1 C1QTNF1 CALHM2 CAPN13 CAPNS1 CASC3 CASP4 CASP5 CATSPERB CBY1 CCDC28A CCDC92 CCL18 CCL3 CCL3L1 CCL3L3 CCNYL1 CCNYL2 CCNYL3 CCR1 CD160 CDC42EP1 CDH7 CDK11A CDK11B
CDK5RAP2 CENPB CEP164 CERK CFI CHCHD5 CHCHD7 CHID1 CHMP2B CHN2 CHTF8 CHUK CIC CIDEB CILP CIRSR CIZ1 CKMT1A CKMT1B CLASP1 CLDN4 CLEC12A CNIH3 CNKSR3 CNOT2
CNOT4 CNOT8 CNST COL6A2 COL8A2 COQ10B COX10 COX18 COX7C CROT CSNK1D CTCF CTNS CTSZ CUL3 CUL9 CWC22 CWC27 CYB5R1 CYP11A1 CYP2R1 CYSLTR1 DAD1 DAG1 DBT
DCLK2 DCP2 DCTD DDAH1 DDAH2 DDHD2 DDX1 DDX31 DDX50 DECR2 DENND1A DENND3 DENND5B DERL2 DERPC DGKQ DHRS11 DHX35 DIS3 DLG1 DMC1 DNAJA2 DNAJC14 DNAJC25 DNAJC25-GNG10
DNAJC28 DNAJC30 DNPEP DPYSL3 DRC4 DRG2 DTWD1 DUSP14 DUSP16 DUSP18 DUSP2 DUSP23 DYM DZIP3 EBPL EDEM3 EFHC2 EFNB1 EFS EHMT1 EID3 EIF2AK4 EIF2B1 EIF2S1 EIF3H
EIF3I EIF4ENIF1 EIF4H ELF2 ELL ELMO3 ELP2 ENDOG ENOX1 ENTPD1 ENTPD3 ENTPD5 ERC2 ERCC1 ERGIC3 ERMAP ESPNL ETAA1 ETV3 EXOC3 EXOSC2 EXOSC6 EXTL3 FAM107B FAM135A
FAM167A FAM168A FAM177A1 FAR1 FAS FASTKD2 FASTKD5 FAU FBXL15 FBXL20 FBXL7 FBXO4 FBXO7 FBXW5 FCER1A FCF1 FDXR FFAR2 FKBP8 FLT3LG FOSL2 FOXJ3 FSD1 FTH1 FTSJ3
FXN FXYD2 G6PC3 GAA GABRA5 GATA3 GATC GCLM GCSH GEMIN4 GFOD2 GGA2 GIMAP4 GLOD4 GLTP GMFG GMPPB GNA13 GNAI2 GNG10 GOLGA2 GOLGB1 GPC1 GPKOW GPR107
GRB10 GRN GSS GSTCD GSTK1 GTF2H1 GTF2H2 GTF2H2C GTF2H2C_2 GTF2H3 GTPBP10 HARS2 HAUS2 HDAC4 HEBP1 HECW2 HEPH HINT1 HINT3 HIP1R HMGA2 HMGN5 HMGXB3 HNRNPH1 HOXB2
HS1BP3 HSBP1 HSP90AA1 HSP90AA4P HSPA9 ICAM4 IDO2 IFT122 IFT57 IGLL1 IGLL5 IGSF6 IL4R IL6 IMP3 ING2 ING3 INPP5D INPP5F INTS12 INTS2 IQCC IQGAP1 ISCA1 ITCH
ITGB8 ITGBL1 ITPKB JAG1 JMJD6 KANK4 KATNB1 KCNC4 KCNS1 KCTD11 KCTD20 KCTD7 KCTD9 KDM4B KDSR KIF3B KIF5B KLF5 KLK8 KPNA6 KRIT1 KRT18 LACTB2 LAMA5 LAMB1
LARS2 LCMT2 LENG9 LGALS8 LGALS9 LGALS9B LGALS9C LHPP LIG4 LILRA1 LILRA2 LILRA3 LILRA4 LILRA6 LILRB1 LILRB2 LILRB5 LIMD1 LIN7B LITAF LMAN2L LRRC23 LRRC24 LRRC34 LRRC56
LRRFIP2 LRRK1 LRRK2 LSP1 LUZP1 LYNX1 LYNX1-SLURP2 MAN1A2 MAP2K2 MAP3K5 MAPDA MAPK7 MAPK8IP3 MAPKAPK3 MARVELD2 MAST3 MAT2B MBD1 MCM3AP MCOLN3 MCTS1 MDM2 MDM4 MECP2 MED1
MED23 MED31 METAP2 MFSD1 MFSD11 MGA MGAT1 MGMT MID1 MKKS MKNK1 MLLT10 MLX MMP2 MNS1 MPP4 MPST MPZL2 MR1 MRAP2 MRPL24 MRPS18B MRPS28 MRRF MTA1
MTFMT MTM1 MYBBP1A MYH9 NAAA NADSYN1 NAGPA NANOG NANOGP1 NANOGP8 NAP1L1 NAPG NBEAL2 NCOR2 NDFIP2 NDUFA10 NDUFB1 NEB NEDD8 NFATC3 NFIL3 NFRKB NFS1 NFXL1 NGLY1
NINJ1 NIPSNAP3A NIPSNAP3B NKAP NLRP3 NME7 NNMT NOC3L NOL9 NOM1 NOX4 NQO2 NRIP3 NSMCE1 NUCB2 NUDC NUDCD3 NUDT17 NUFIP2 NUP35 OAZ2 OPA3 OR2A4 OR2A7 ORAI3
ORMDL1 OSBPL2 OSGEP OXCT1 P2RX7 PANK2 PANK4 PAQR3 PAQR7 PARD6G PARVB PCDHA11 PCK2 PDCD7 PDE6B PDE7B PDE8B PDE9A PEA15 PEF1 PEX1 PEX2 PGM1 PHACTR1 PHACTR4
PHF20 PHF3 PHF8 PHIP PIAS1 PIGY PIK3R4 PIK3R5 PIN1 PITPNM3 PLA2G4F PLCB2 PLEKHF2 PLEKHH3 PLRG1 PLSCR3 PMVK PODNL1 POF1B POLDIP2 POLDIP3 POLM POLR3H POPDC1 PPFIA1
PPFIBP1 PPID PPP2CA PPP2R2D PRCP PRDM4 PRKAG2 PRP4K PRPF18 PRPF6 PRPF8 PRRC1 PSMC6 PSMD6 PTCRA PTDSS2 PTER PTH2R PTP4A2 PTPRD PWP1 QRICH2 RAB11A RAB11B RAB11FIP5
RAB5B RAB5C RAB9A RABL2A RABL2B RAD23A RAD9B RAI1 RALB RANBP2 RANBP3 RARG RASGEF1B RBM12 RBM19 RBM25 RBM26 RBMX RC3H2 RCOR1 RELA RER1 RERG REXO4 RFT1
RFX3 RIMS3 RIPK1 RND2 RNF11 RNF208 RNF215 RNF31 ROCK1 RPL18 RPL18A RPL27 RPL30 RPL31 RPL38 RPL39 RPLP1 RPLP2 RPP30 RPRD1B RPS15A RPS3 RPS6KB1 RPS7 RRAS2
RSRC2 RUFY1 S100PBP SAFB2 SARS2 SCMH1 SDC2 SDHB SDHD SDR42E1 SEC16A SEMA4F SENP8 SETD1B SETD6 SF1 SF3A2 SFTPA1 SFTPA2 SFTPB SGTB SH2B1 SH2B3 SH3BP4 SHISA4
SIN3B SLC1A4 SLC25A14 SLC25A3 SLC25A45 SLC26A6 SLC29A3 SLC38A9 SLC44A3 SLC67A1 SLC6A1 SLC9A4 SLTM SMG1 SMU1 SMUG1 SMURF1 SNAP29 SNAPC5 SNHG10 SNRNP35 SNRNP70 SNX11 SOX15 SP100
SP4 SPA17 SPAG8 SPATA2 SPCS3 SPDYE4 SPG7 SPSB3 SPTLC1 SRGN SRP14 SRP68 SSBP4 SSH2 ST3GAL2 ST7L STAT2 STIM2 STK11 STK3 STRADA STX4 STYX SUDS3 SUPT3H
SYN3 SYNC SYT2 SYT3 TAF1B TAF3 TAF8 TAPBPL TASP1 TATDN1 TBC1D10A TBC1D22A TBCEL TBK1 TBL1X TBL1Y TBXA2R TCEAL8 TCTN3 TECPR1 THADA TIAL1 TICAM1 TIMM22 TIRAP
TJP3 TLE6 TM2D1 TM2D3 TM9SF2 TMEM106B TMEM11 TMEM126B TMEM150A TMEM167B TMEM168 TMEM200A TMEM219 TMEM222 TMEM59 TMEM63C TMEM70 TMEM87B TMTC2 TMTC4 TNFRSF1A TNFRSF8 TNNC2 TNPO1 TNRC6C
TOM1 TOP1MT TOP2B TPP1 TPP2 TRAF6 TRDMT1 TRIB2 TRIM2 TRIM32 TRIM41 TRIP4 TRIP6 TRMT1 TSPAN6 TSTD1 TTC17 TTC3 TTC39A TTC9 TUBB6 TUBGCP2 TUT1 TWSG1 TXNRD2
UAP1L1 UBAC1 UBE2H UBLCP1 UBN2 UBP1 UPK1B UQCRC2 URB1 URM1 USP20 USP22 USP32 USP33 USP36 USP48 USP6 USP9X UTP15 UXT VAPA VMA22 VMAC VPS28 VPS37D
VPS8 VTI1A WIPI1 WWP2 XKR8 XPNPEP1 XPNPEP3 XPO4 YWHAG ZBED5 ZBTB11 ZBTB17 ZC3H12A ZCCHC9 ZFAND6 ZFP28 ZFP41 ZFP82 ZFYVE19 ZMAT2 ZMYM1 ZNF117 ZNF160 ZNF217 ZNF236
ZNF317 ZNF347 ZNF410 ZNF431 ZNF454 ZNF490 ZNF493 ZNF557 ZNF558 ZNF595 ZNF600 ZNF641 ZNF665 ZNF667 ZNF708 ZNF716 ZNF718 ZNF726 ZNF728 ZNF732 ZNF830 ZNF90 ZNFX1 ZRSR2 ZRSR2P1
ZSCAN21 ZXDC
